# Splat_341, allen brain

Organism: Homo sapiens
Source: Human Reference Atlas ASCT+B tables
Organ: allen brain
References: Siletti, Kimberly et al. 2022. "Transcriptomic diversity of cell types across the adult human brain." bioRxiv. https://doi.org/10.1101/2022.10.12.511898; https://doi.org/10.1101/2022.10.12.511898

Gene markers (3):
- EBF2 (EBF transcription factor 2)
- EBF3 (EBF transcription factor 3)
- LINC01036 (long independently transcribed non-coding RNA 1036)

Located in: pons
